Organism: Homo sapiens
Source: Rat Genome Database Pathway Ontology annotations
Evidence codes: IEA electronic annotation

Genes annotated directly: IEA from KEGG (106):
- IL12B (interleukin 12B)
- LAMA4 (laminin subunit alpha 4)
- PIK3CG (phosphatidylinositol-4,5-bisphosphate 3-kinase catalytic subunit gamma)
- SERPINB6 (serpin family B member 6)
- IL10 (interleukin 10)
- COL4A4 (collagen type IV alpha 4 chain)
- COL11A2 (collagen type XI alpha 2 chain)
- IL1R1 (interleukin 1 receptor type 1)
- ACTN2 (actinin alpha 2)
- PLCB1 (phospholipase C beta 1)
- PRKACA (protein kinase cAMP-activated catalytic subunit alpha)
- CXCL8 (C-X-C motif chemokine ligand 8)
- COL1A2 (collagen type I alpha 2 chain)
- C8A (complement C8 alpha chain)
- PIK3CD (phosphatidylinositol-4,5-bisphosphate 3-kinase catalytic subunit delta)
- VCL (vinculin)
- PLCB4 (phospholipase C beta 4)
- PIK3R1 (phosphoinositide-3-kinase regulatory subunit 1)
- SERPINB4 (serpin family B member 4)
- TLR2 (toll like receptor 2)
- COL5A2 (collagen type V alpha 2 chain)
- COL1A1 (collagen type I alpha 1 chain)
- GNA15 (G protein subunit alpha 15)
- COL2A1 (collagen type II alpha 1 chain)
- CXCL1 (C-X-C motif chemokine ligand 1)
- TGFB2 (transforming growth factor beta 2)
- LAMA1 (laminin subunit alpha 1)
- SERPINB10 (serpin family B member 10)
- COL5A1 (collagen type V alpha 1 chain)
- CTSG (cathepsin G)
- COL3A1 (collagen type III alpha 1 chain)
- TNF (tumor necrosis factor)
- GNAQ (G protein subunit alpha q)
- CD14 (CD14 molecule)
- NOS2 (nitric oxide synthase 2)
- ARG2 (arginase 2)
- IL1B (interleukin 1 beta)
- ADCY1 (adenylate cyclase 1)
- SERPINB3 (serpin family B member 3)
- C9 (complement C9)
- ITGAM (integrin subunit alpha M)
- PLCB2 (phospholipase C beta 2)
- COL4A6 (collagen type IV alpha 6 chain)
- RAB7B (RAB7B, member RAS oncogene family)
- CASP3 (caspase 3)
- COL4A1 (collagen type IV alpha 1 chain)
- LAMA5 (laminin subunit alpha 5)
- C8B (complement C8 beta chain)
- PRKCA (protein kinase C alpha)
- LAMB1 (laminin subunit beta 1)
- LAMC3 (laminin subunit gamma 3)
- ACTN3 (actinin alpha 3)
- IL1R2 (interleukin 1 receptor type 2)
- RAB5C (RAB5C, member RAS oncogene family)
- GNA14 (G protein subunit alpha 14)
- SERPINB2 (serpin family B member 2)
- CSF2 (colony stimulating factor 2)
- NFKB1 (nuclear factor kappa B subunit 1)
- LAMC1 (laminin subunit gamma 1)
- LAMB4 (laminin subunit beta 4)
- LAMC2 (laminin subunit gamma 2)
- PRKACB (protein kinase cAMP-activated catalytic subunit beta)
- PIK3CB (phosphatidylinositol-4,5-bisphosphate 3-kinase catalytic subunit beta)
- PIK3CA (phosphatidylinositol-4,5-bisphosphate 3-kinase catalytic subunit alpha)
- FN1 (fibronectin 1)
- C8G (complement C8 gamma chain)
- ARG1 (arginase 1)
- IFNG (interferon gamma)
- MUC2 (mucin 2, oligomeric mucus/gel-forming)
- TGFB1 (transforming growth factor beta 1)
- LAMA3 (laminin subunit alpha 3)
- IL12A (interleukin 12A)
- IL6 (interleukin 6)
- PRKCG (protein kinase C gamma)
- GNAL (G protein subunit alpha L)
- ACTN4 (actinin alpha 4)
- PRKX (protein kinase cAMP-dependent X-linked catalytic subunit)
- TGFB3 (transforming growth factor beta 3)
- COL5A3 (collagen type V alpha 3 chain)
- SERPINB1 (serpin family B member 1)
- COL11A1 (collagen type XI alpha 1 chain)
- COL4A5 (collagen type IV alpha 5 chain)
- RAB5A (RAB5A, member RAS oncogene family)
- ACTN1 (actinin alpha 1)
- PLCB3 (phospholipase C beta 3)
- LAMA2 (laminin subunit alpha 2)
- RAB7A (RAB7A, member RAS oncogene family)
- RAB5B (RAB5B, member RAS oncogene family)
- SERPINB9 (serpin family B member 9)
- TLR4 (toll like receptor 4)
- GNAS (GNAS complex locus)
- PRKCB (protein kinase C beta)
- CD1D (CD1d molecule)
- PIK3R3 (phosphoinositide-3-kinase regulatory subunit 3)
- SERPINB13 (serpin family B member 13)
- PTK2 (protein tyrosine kinase 2)
- RELA (RELA proto-oncogene, NF-kB subunit)
- GNA11 (G protein subunit alpha 11)
- PIK3R5 (phosphoinositide-3-kinase regulatory subunit 5)
- PRKACG (protein kinase cAMP-activated catalytic subunit gamma)
- LAMB3 (laminin subunit beta 3)
- COL4A2 (collagen type IV alpha 2 chain)
- PIK3R2 (phosphoinositide-3-kinase regulatory subunit 2)
- HSPB1 (heat shock protein family B (small) member 1)
- LAMB2 (laminin subunit beta 2)
- ITGB2 (integrin subunit beta 2)

Pathway: Entamoebiasis pathway
Entamoeba histolyca is a protozoan parasite that is the causative agent of amoebiasis which affects the intestinal tissue leading to severe dysentery and ulcerations. It can also infect other tissues such as the liver and to a lesser extent the brain, lungs and spleen.
Identifier: PW:0001053
Synonyms: amoebiasis infection pathway; Entamoeba histolyca infection pathway
Parent terms: is a infectious disease pathway
